# OVOL2 (ovo like zinc finger 2) (part 2 of 3)

Organism: Homo sapiens
Source: GTRD 20.06
Method: at least one ChIP-seq meta-cluster of the factor in the promoter, -1000 to +100 bp from the transcription start site

Bound genes, continued:
ENSG00000258924, ENSG00000258999, ENSG00000259115, ENSG00000259171, ENSG00000259242, ENSG00000259316, ENSG00000259347, ENSG00000259349, ENSG00000259397, ENSG00000259424, ENSG00000259467, ENSG00000259522, ENSG00000259564, ENSG00000259577, ENSG00000259788, ENSG00000259827, ENSG00000259943, ENSG00000260000, ENSG00000260007, ENSG00000260031, ENSG00000260101, ENSG00000260352, ENSG00000260404, ENSG00000260430, ENSG00000260493,
ENSG00000260519, ENSG00000260641, ENSG00000260742, ENSG00000260899, ENSG00000260992, ENSG00000261002, ENSG00000261029, ENSG00000261067, ENSG00000261202, ENSG00000261215, ENSG00000261423, ENSG00000261431, ENSG00000261459, ENSG00000261606, ENSG00000261717, ENSG00000261886, ENSG00000262001, ENSG00000262294, ENSG00000262587, ENSG00000262633, ENSG00000262660, ENSG00000262879, ENSG00000263020, ENSG00000263212, ENSG00000263307,
ENSG00000263809, ENSG00000263884, ENSG00000263917, ENSG00000264545, ENSG00000264772, ENSG00000264907, ENSG00000264920, ENSG00000265008, ENSG00000265257, ENSG00000266036, ENSG00000266969, ENSG00000267002, ENSG00000267059, ENSG00000267120, ENSG00000267179, ENSG00000267188, ENSG00000267261, ENSG00000267314, ENSG00000267321, ENSG00000267340, ENSG00000267416, ENSG00000267446, ENSG00000267598, ENSG00000267737, ENSG00000267740,
ENSG00000267852, ENSG00000267858, ENSG00000268061, ENSG00000268173, ENSG00000268364, ENSG00000268744, ENSG00000268790, ENSG00000268858, ENSG00000269145, ENSG00000269307, ENSG00000269590, ENSG00000269755, ENSG00000269921, ENSG00000270069, ENSG00000270192, ENSG00000270202, ENSG00000270269, ENSG00000270458, ENSG00000270673, ENSG00000270761, ENSG00000270839, ENSG00000271002, ENSG00000271040, ENSG00000271099, ENSG00000271269,
ENSG00000271380, ENSG00000271727, ENSG00000271741, ENSG00000271784, ENSG00000271849, ENSG00000271918, ENSG00000271991, ENSG00000272081, ENSG00000272162, ENSG00000272172, ENSG00000272195, ENSG00000272250, ENSG00000272277, ENSG00000272442, ENSG00000272502, ENSG00000272523, ENSG00000272524, ENSG00000272617, ENSG00000272662, ENSG00000272663, ENSG00000272679, ENSG00000272693, ENSG00000272721, ENSG00000272752, ENSG00000272762,
ENSG00000272822, ENSG00000272869, ENSG00000272896, ENSG00000272933, ENSG00000272969, ENSG00000273015, ENSG00000273084, ENSG00000273217, ENSG00000273249, ENSG00000273269, ENSG00000273432, ENSG00000273724, ENSG00000274259, ENSG00000274322, ENSG00000274356, ENSG00000274605, ENSG00000274664, ENSG00000274760, ENSG00000274798, ENSG00000275294, ENSG00000275645, ENSG00000276087, ENSG00000276109, ENSG00000276528, ENSG00000276609,
ENSG00000276670, ENSG00000277072, ENSG00000277142, ENSG00000277311, ENSG00000277502, ENSG00000277553, ENSG00000277599, ENSG00000277602, ENSG00000277782, ENSG00000277830, ENSG00000278050, ENSG00000278144, ENSG00000278952, ENSG00000279048, ENSG00000279140, ENSG00000279227, ENSG00000279257, ENSG00000279259, ENSG00000279271, ENSG00000279289, ENSG00000279306, ENSG00000279329, ENSG00000279407, ENSG00000279446, ENSG00000279584,
ENSG00000279600, ENSG00000279602, ENSG00000279605, ENSG00000279609, ENSG00000279613, ENSG00000279691, ENSG00000279724, ENSG00000279753, ENSG00000279840, ENSG00000279901, ENSG00000280046, ENSG00000280187, ENSG00000280264, ENSG00000280277, ENSG00000280331, ENSG00000280367, ENSG00000280530, ENSG00000280571, ENSG00000280607, ENSG00000280671, ENSG00000280734, ENSG00000280893, ENSG00000282278, ENSG00000282682, ENSG00000282827,
ENSG00000282988, ENSG00000283304, ENSG00000283352, ENSG00000283369, ENSG00000283411, ENSG00000283580, ENTPD1-AS1, ENTPD6, ENTPD7, ENTREP3, ENY2, EOGT, EOLA2-DT, EP300, EPB41L4A, EPB41L4A-DT, EPB41L5, EPC1, EPC1-AS1, EPC2, EPCAM, EPCIP-AS1, EPDR1, EPG5, EPHB3,
EPHB4, EPHB6, EPM2A, EPM2AIP1, EPRS1, EPX, ERAL1, ERAP1, ERBB2, ERBB3, ERBIN, ERC1, ERCC1, ERCC6, ERCC6L, ERCC8, EREG, ERF, ERGIC3, ERI1, ERI2, ERICH1, ERLEC1, ERLIN1, ERLIN2,
ERMP1, ERP29, ERP44, ESCO1, ESD, ESR2, ESRP1, ESRP2, ESRRA, ESS2, ESYT1, ESYT2, ETF1, ETFA, ETFDH, ETFRF1, ETNK1, ETNK1-DT, ETS2, ETV1, ETV2, ETV3, ETV4, ETV5, ETV6,
ETV7, EVA1C, EVI5, EVI5L, EWSR1, EXD1, EXO1, EXOC1, EXOC5, EXOC6B, EXOC7, EXOC8, EXOG, EXOSC1, EXOSC10, EXOSC2, EXOSC3, EXOSC4, EXOSC5, EXOSC6, EXOSC8, EXOSC9, EXTL2, EXTL3, EXTL3-AS1,
EZH1, EZH2, F12, F3, FAABTP, FAAP100, FAAP20, FADS2, FAF1, FAHD2A, FAIM, FAM110A, FAM120AOS, FAM120C, FAM13A, FAM13B, FAM149B1, FAM168A, FAM174B, FAM185A, FAM187A, FAM199X, FAM204A, FAM219A, FAM21EP,
FAM220A, FAM221A, FAM222B, FAM227B, FAM228B, FAM3D, FAM43A, FAM47E, FAM76B, FAM78B, FAM86C1P, FAM86C2P, FAM86EP, FAM86FP, FAM86KP, FAM8A1, FAN1, FANCA, FANCD2, FANCG, FANCI, FANCL, FAR1, FARP2, FARS2,
FARSA, FASN, FASTKD2, FASTKD4, FASTKD5, FAUP4, FBL, FBLIM1, FBP1, FBRS, FBXL13, FBXL17, FBXL18, FBXL5, FBXL6, FBXL8, FBXL9P, FBXO16, FBXO21, FBXO22, FBXO24, FBXO34, FBXO34-AS1, FBXO36, FBXO38,
FBXO4, FBXO41, FBXO42, FBXO45, FBXO46, FBXO48, FBXO8, FBXO9, FBXW7, FBXW9, FCF1, FCHO2, FCHSD1, FCRL4, FCSK, FDFT1, FDPS, FDX2, FEN1, FERMT1, FEZF1, FEZF1-AS1, FGD4, FGD6, FGF12,
FH, FHAD1, FHIP1B, FHL1P1, FHOD1, FHOD3, FIG4, FIGNL1, FIP1L1, FIZ1, FKBP11, FKBP14, FKBP15, FKBP1A, FKBP3, FKBP9, FKBPL, FLII, FLJ38576, FLNC-AS1, FLYWCH2, FMNL3, FMO4, FNBP4, FNDC3A,
FNDC3B, FNIP1, FNTA, FNTB, FO704657.1, FOCAD, FOCAD-AS1, FOSB, FOSL1, FOXA2, FOXJ3, FOXL1, FOXM1, FOXN2, FOXN3, FOXQ1, FRA10AC1, FRAT2, FRG1, FRG1-DT, FRG1HP, FRK, FRMD3, FRMD5, FRMD6,
FRS2, FRS3, FRY, FRYL, FSIP1, FTH1, FTSJ1, FUBP3, FURIN, FUT2, FUT8, FXR1, FXR2, FXYD5, FYRD1, FYTTD1, FZD1, FZD3, FZD5, FZD7, FZR1, G2E3, G3BP2, G6PD, GAB3,
GABARAP, GABARAPL2, GABPA, GABPB2, GAD1, GADD45B, GADD45GIP1, GADL1, GAK, GALE, GALK2, GALNS, GALNT10, GALNT18, GALNT3, GALNT6, GALNT7, GALT, GANAB, GAPDH, GARNL3, GAS2, GAS2L3, GAS5, GATA6,
GATA6-AS1, GATAD1, GATAD2A, GATAD2B, GAU1, GBA1, GBA1LP, GBA2, GCAT, GCC1, GCC2, GCDH, GCFC2, GCLC, GCN1, GCNT1, GDAP1, GDAP2, GDF15, GDF5, GDF9, GDI2, GDPGP1, GEM, GEMIN2,
GEMIN5, GEMIN8, GEN1, GET1, GET4, GFER, GFI1B, GFM2, GFOD2, GFPT1, GFUS, GGA1, GGA3, GGCTP1, GGCX, GGNBP2, GHDC, GHITM, GIGYF2, GIHCG, GIN1, GINS1, GIPC1, GK5, GLA,
GLB1L, GLG1, GLI1, GLIPR1L2, GLOD4, GLRX, GLRX3, GLRX5, GLT8D1, GLTC1, GLUD1, GLUD1P2, GLUD1P3, GLYR1, GMFB, GMNN, GMPPA, GMPR2, GNA13, GNAI2, GNAI3, GNAL, GNAZ, GNB2, GNB5,
GNG5, GNL1, GNPNAT1, GNRHR2, GNS, GOLGA2, GOLGA2P5, GOLGA4, GOLGB1, GOLM2, GOLPH3L, GOLT1B, GON4L, GON7, GORAB, GORAB-AS1, GORASP2, GOSR1, GOSR2, GPAA1, GPAM, GPANK1, GPATCH2, GPATCH4, GPBP1L1,
GPC1, GPD2, GPER1, GPHN, GPI, GPKOW, GPM6A-AS1, GPN1, GPN2, GPNMB, GPR107, GPR137, GPR137C, GPR155, GPR176, GPR176-DT, GPR199P, GPR35, GPR63, GPRC5C, GPS2, GPSM2, GPX1, GRAMD2B, GRB14,
GRB2, GRHL2, GRHL2-DT, GRHL3, GRHPR, GRIK4, GRIPAP1, GRK6, GRM5-AS1, GRM7-AS3, GRN, GRPEL1, GRPEL2, GRWD1, GSDMD, GSE1, GSK3A, GSPT1, GSTA4, GSTCD, GSTK1, GSTM4, GSTO1, GSTO2, GSTZ1,
GTF2A1, GTF2A2, GTF2B, GTF2E1, GTF2F2, GTF2H1, GTF2H3, GTF2H5, GTF2IRD1P1, GTF3C1, GTF3C2, GTF3C2-AS2, GTF3C3, GTF3C6, GTF3C6P3, GTPBP1, GTPBP2, GTPBP4, GTPBP8, GUCD1, GUF1, GUK1, GUSBP5, GVQW3, GXYLT1,
GXYLT2, GYS1, GZF1, H1-10, H1-2, H2AC10P, H2AC11, H2AC17, H2AC6, H2AC7, H2AZ1, H2BC10, H2BC11, H2BC12, H2BC15, H2BC17, H2BC3, H2BC4, H2BC6, H2BC7, H3-3B, H3C1, H3C10, H3C11, H3C12,
H3C7, H3C8, H3C9P, H4C3, H4C8, HACD2, HACD3, HACE1, HACL1, HAPSTR1, HARS1, HARS2, HASPIN, HAUS2, HAUS3, HAUS4, HAUS5, HAUS5-DT, HAUS6, HAUS8, HAVCR1, HAX1, HBEGF, HCFC1R1, HCN3,
HCP5, HDAC1, HDAC11, HDAC11-AS1, HDAC2, HDAC3, HDAC4, HDAC4-AS1, HDAC6, HDAC7, HDAC8, HDGF, HDHD2, HDHD5, HDHD5-AS1, HDLBP, HEATR3, HEATR4, HEATR6, HEBP1, HECTD1, HECTD3, HELB, HELLS, HELT,
HELZ, HELZ2, HEMK1, HEMK2, HERC3, HERC4, HERC6, HERPUD1, HES1, HESX1, HEXA, HEXA-AS1, HEXB, HEXIM1, HEXIM2, HEY1, HIF1A-AS3, HIF1AN, HIGD1A, HIGD2B, HINT1, HIP1R, HIPK1, HIPK1-AS1, HIRA,
HIRIP3, HIST1H3B, HJURP, HK1, HLA-DMA, HLA-F, HLCS, HM13, HMBS, HMCES, HMG20A, HMGA2, HMGB1, HMGB4, HMGCS1, HMGN2, HMGN4, HMGXB3, HMGXB4, HMOX2, HNF1A, HNF1A-AS1, HNF4A, HNF4G, HNMT,
HNRNPA1, HNRNPA2B1, HNRNPA3, HNRNPAB, HNRNPC, HNRNPDL, HNRNPF, HNRNPH2, HNRNPH3, HNRNPKP4, HNRNPU, HNRNPUL2, HNRNPUL2-BSCL2, HOMER1, HOMER2, HOOK1, HOTAIRM1, HOXA-AS3, HOXA1, HOXA10, HOXA10-HOXA9, HOXA13, HOXA4, HOXA7, HOXB9,
HOXD12, HOXD8, HP1BP3, HPGD, HPS3, HPS5, HPSE, HR, HRCT1, HRK, HS2ST1, HSBP1, HSCB, HSD11B1L, HSD11B2, HSD17B1-AS1, HSD17B10, HSD17B11, HSD17B12, HSD17B2, HSD17B4, HSD17B6, HSDL2, HSP90AA1, HSP90B1,
HSPA13, HSPA1A, HSPA2, HSPA2-AS1, HSPA4, HSPA4L, HSPA5-DT, HSPA8, HSPA8P4, HSPBP1, HTATIP2, HTD2, HTR7P1, HTT, HUS1, HUWE1, HYCC1, IARS1, ICA1, ICAM2, ICE1, ICE2, ID1, ID3, IDH3A,
IDH3B, IDH3G, IER5, IFI27L2, IFNAR1, IFNLR1, IFT122, IFT140, IFT172, IFT25, IFT27, IFT46, IFT52, IFT56, IFT57, IFT74, IFT74-AS1, IFT80, IFT88, IGBP1, IGFL4, IGFLR1, IGSF9, IK, IKBIP,
IKBKB, IKBKB-DT, IL32, IL4I1, IL6R, IL6ST, ILF2, ILK, ILRUN, ILRUN-AS1, IMMP1L, IMMP2L, IMMT, IMP3, IMP4, IMPA1, IMPA2, IMPACT, IMPDH1, IMPDH2, INAVA, ING1, ING2, ING2-DT, ING3,
ING5, INHBA, INIP, INKA2, INKA2-AS1, INO80, INO80B, INO80B-WBP1, INO80E, INPP5B, INPP5K, INSIG2, INSR, INTS10, INTS12, INTS2, INTS3, INTS4, INTS6, INTS6-AS1, INTS7, INTS8, INVS, IPO11, IPO4,
IPO7, IPO8, IPO9, IPO9-AS1, IPPK, IQANK1, IQCB1, IQCC, IQCH, IQCH-AS1, IQCK, IQGAP1, IQGAP2, IQSEC1, IQSEC2, IQUB, IRAG1-AS1, IREB2, IRF1, IRF2, IRF2BP1, IRF3, IRF9, IRGQ, IRS1,
IRX5, ISCA1, ISCU, ISG20, ISG20L2, ISL1, ISM1, ISOC2, IST1, ISY1, ISY1-RAB43, ITFG1, ITFG2, ITGA2, ITGA2B, ITGA3, ITGA6, ITGAE, ITGB1, ITGB1-DT, ITGB1BP1, ITGB3BP, ITGB5, ITM2C, ITPA,
ITPKC, ITPR1, ITPR1-DT, ITPR3, ITPRID2, ITPRIP, ITSN1, ITSN2, IVD, IWS1, IZUMO4, JADE2, JKAMP, JMJD4, JMJD6, JMJD8, JMY, JOSD2, JPT2, JRKL, JSRP1, JTB, JTB-DT, JUP, KALRN,
KANK1, KANK2, KANSL1, KANSL3, KAT14, KAT5, KAT6A, KAT6B, KATNA1, KATNB1, KATNBL1, KATNIP, KAZALD1, KAZALD1-DT, KAZN, KBTBD4, KBTBD6, KBTBD6-DT, KBTBD8, KCNAB2, KCNF1, KCNG3, KCNH4, KCNIP2, KCNJ15,
KCNN4, KCTD11, KCTD13, KCTD16, KCTD2, KCTD21-AS1, KCTD3, KCTD5, KCTD6, KCTD9, KDF1, KDM1B, KDM2A, KDM2B, KDM3A, KDM3B, KDM4B, KDM4C, KDM4D, KDM5C, KDM6B, KDSR, KDSR-DT, KEAP1, KIAA0319L,
KIAA0586, KIAA0753, KIAA0825, KIAA1143, KIAA1191, KIAA1328, KIAA1586, KIAA1671, KIF14, KIF15, KIF16B, KIF17, KIF18A, KIF21A, KIF22, KIF23, KIF23-AS1, KIF27, KIF2A, KIF3A, KIF4A, KIF5B, KIFAP3, KIFBP, KIFC2,
KIN, KIRREL1, KIRREL2, KIZ, KLC1, KLF13, KLF16, KLF5, KLF6, KLF7, KLHDC10, KLHDC2, KLHDC3, KLHDC4, KLHL11, KLHL20, KLHL21, KLHL24, KLHL7, KLHL9, KLK10, KLKP1, KLRG1, KMT5A, KNL1,
KNOP1, KNSTRN, KNTC1, KPNA1, KPNA2, KPNA3, KPNA4, KPNA5, KPNA6, KPNB1, KPTN, KRABD2, KRABD4, KRABD5, KRCC1, KRR1, KRT10, KRT10-AS1, KRT15, KRT18P2, KRT18P55, KRT19, KRT6C, KRT8, KRTCAP2,
KRTCAP3, KTI12, KYAT3, L2HGDH, L3HYPDH, L3MBTL2, L3MBTL4, LACC1, LACTB, LACTB2-AS1, LAD1, LAMA3, LAMB1, LAMB2, LAMB3, LAMC2, LAMP1, LAMP3, LAMTOR1, LAMTOR5, LAMTOR5-AS1, LARP1, LARP4, LARP7, LASP1,
LATS2, LBHD1, LBR, LCLAT1, LDAF1, LDAH, LDB1, LDHA, LDHB, LDLR, LEF1, LEF1-AS1, LEKR1, LEMD1, LEMD2, LEMD3, LENG1, LENG8, LENG9, LEPR, LEPROT, LFNG, LGI3, LGMN, LGR6,
LIAS, LIMA1, LIMCH1, LIMK2, LIN37, LIN52, LIN54, LIN7C, LINC00106, LINC00112, LINC00158, LINC00240, LINC00466, LINC00471, LINC00479, LINC00572, LINC00612, LINC00635, LINC00640, LINC00667, LINC00680, LINC00698, LINC00869, LINC00881, LINC00910,
LINC00921, LINC00933, LINC00957, LINC01036, LINC01089, LINC01144, LINC01275, LINC01336, LINC01347, LINC01356, LINC01359, LINC01547, LINC01566, LINC01569, LINC01607, LINC01623, LINC01635, LINC01703, LINC01704, LINC01730, LINC01778, LINC01833, LINC01843, LINC01852, LINC01872,
LINC02029, LINC02173, LINC02288, LINC02352, LINC02356, LINC02361, LINC02453, LINC02458, LINC02482, LINC02522, LINC02546, LINC02615, LINC02693, LINC02733, LINC02755, LINC02762, LINC02777, LINC02851, LINC02889, LINC02901, LINC02980, LINC03011, LINC03040, LINC03146, LIPG,
LIPT1, LITAF, LLGL2, LLPH, LLPH-DT, LMAN2L, LMBR1, LMBR1L, LMBRD2, LMF1, LMF2, LMLN, LMNTD2, LMO4, LMO7, LMO7-AS1, LMTK2, LNCTAM34A, LNP1, LNPK, LNX2, LOC100128770, LOC100130612, LOC100131553, LOC100287290,
LOC100288637, LOC100419783, LOC100422398, LOC101927344, LOC101927572, LOC101927609, LOC101927687, LOC101927702, LOC101929566, LOC102723413, LOC105274304, LOC105370103, LOC105370777, LOC105370921, LOC105371773, LOC105372430, LOC105373220, LOC105373888, LOC107984948, LOC107985532, LOC107985876, LOC122526780, LOC124900192, LOC124900198, LOC124900238,
LOC124900275, LOC124900339, LOC124900351, LOC124900375, LOC124901355, LOC124902280, LOC124902537, LOC124903026, LOC124903670, LOC124903956, LOC124904048, LOC124904154, LOC124904332, LOC124904522, LOC124904769, LOC124904917, LOC389602, LOC613206, LOC730098, LOH12CR2, LONP1, LONP2, LONRF3, LOXL2, LOXL3,
LPAR2, LPAR5, LPCAT3, LPIN3, LPP, LPP-AS2, LRAT, LRATD2, LRCH3, LRCH4, LRFN2, LRFN4, LRIG1, LRIG3, LRIG3-DT, LRP10, LRP1B, LRP2BP, LRP3, LRP6, LRPAP1, LRR1, LRRC19, LRRC31, LRRC37A5P,
LRRC40, LRRC41, LRRC42, LRRC49, LRRC58, LRRC59, LRRC71, LRRCC1, LRRD1, LRRFIP2, LRRK1, LRWD1, LSM1, LSM10, LSM11, LSM14B, LSM2, LSM4, LSM5, LSM6, LSM7, LSM8, LSMEM1, LSR, LTAP1,
LTB4R2, LTBP1, LTBP3, LTBP4, LTBR, LUADT1, LUC7L3, LURAP1L, LUZP1, LY6G5C, LY75, LY75-CD302, LYPD5, LYPD8, LYPLAL1, LYPLAL1-DT, LYRM1, LYRM2, LYRM4, LYST, LZTFL1, M6PR, MACIR, MACROD1, MACROD2,
MAD1L1, MAD2L1, MAD2L1BP, MAF1, MAFF, MAGED2, MAGI1, MAGI3, MAGOHB, MAIP1, MAL2, MALAT1, MALRD1, MALSU1, MAN1B1, MAN2A1, MAN2A2, MANCR, MAP1S, MAP2K1, MAP2K2, MAP2K5, MAP2K5-DT, MAP2K7, MAP3K10,
MAP3K14, MAP3K3, MAP3K5, MAP3K7CL, MAP3K9, MAP3K9-DT, MAP4, MAP4K1, MAP4K5, MAPK10, MAPK14, MAPK7, MAPK8IP3, MAPK9, MAPKAP1, MAPKAPK3, MAPRE2, MAPT, MARCHF6, MARCHF6-DT, MARCHF7, MARCHF9, MARF1, MARK3, MARS1,
MAST4, MATCAP1, MATCAP2, MATN1, MATN1-AS1, MATN4, MATR3, MAVS, MAX, MAZ, MB21D2, MBD3, MBD3L1, MBD4, MBD6, MBIP, MBLAC2, MBTD1, MBTPS2, MCAT, MCCC1, MCCC2, MCEE, MCF2L, MCFD2,
MCL1, MCM3, MCM3AP, MCM3AP-AS1, MCM4, MCM5, MCMBP, MCOLN1, MCOLN3, MCPH1, MCPH1-DT, MCRIP1, MCRS1, MCTP1, MCTP2, MCTS1, MCTS2, MCU, MDFIC, MDH1, MDH1B, MDH2, MDM2, MDM4, MDP1,
ME1, ME3, MEA1, MEAK7, MECR, MED1, MED12L, MED14, MED15, MED16, MED17, MED18, MED21, MED22, MED23, MED26, MED27, MED29, MED30, MED31, MED4, MED6, MED8, MEF2A, MEF2C,
MEF2D, MEFV, MEGF9, MEIS1, MEMO1, MEST, METAP1D, Metazoa_SRP, METTL13, METTL14, METTL14-DT, METTL15, METTL17, METTL21A, METTL22, METTL23, METTL25, METTL25B, METTL2B, METTL3, METTL5P2, METTL9, MEX3C, MFN1, MFN2,
MFSD1, MFSD11, MFSD12, MGAT2, MGAT4B, MGAT4C, MGME1, MGRN1, MGST1, MGST2, MIA2, MIA2-AS1, MIA3, MIB1, MIB2, MICA, MICU2, MID1IP1, MIDEAS, MIEF1, MIEN1, MIF4GD, MIF4GD-DT, MIGA1, MIGA2,
MINCR, MINDY1, MINDY4, MINK1, MINPP1, MIPEPP3, MIR1284, MIR1915, MIR1915HG, MIR194-1, MIR194-2HG, MIR2113HG, MIR22HG, MIR301B, MIR3124, MIR3143, MIR3178, MIR3180-5, MIR3189, MIR320A, MIR337, MIR342, MIR345, MIR3613, MIR3619,
MIR362, MIR3678, MIR378D2HG, MIR3928, MIR4258, MIR4434, MIR4453HG, MIR4470, MIR4479, MIR4482, MIR449C, MIR4512, MIR4515, MIR4665, MIR4674, MIR4716, MIR4727, MIR4754, MIR4757, MIR4999, MIR500A, MIR5091, MIR519D, MIR548AB, MIR548AL,
MIR548AQ, MIR548AW, MIR548T, MIR5584, MIR5695, MIR593, MIR615, MIR638, MIR641, MIR6781, MIR6853, MIR7155, MIR759, MIR760, MIR933, MIRLET7I, MIRLET7IHG, MIS12, MIS18A, MIS18BP1, MISFA, MITD1, MKNK1, MKNK2, MKRN1,
MKRN2, MKX, MLH1, MLH3, MLKL, MLLT10, MLLT3, MMAB, MMACHC, MMP11, MMP15, MMP25, MMS22L, MNS1, MNT, MNX1, MOAP1, MOB3A, MOCS2, MOCS2-DT, MOCS3, MOGS, MOK, MON1A, MON1B,
MON2, MOSPD3, MOV10, MPC1, MPG, MPHOSPH10, MPHOSPH9, MPIG6B, MPLKIP, MPND, MPP1, MPPE1, MPPED2, MPST, MPV17, MRE11, MRFAP1, MRFAP1L1, MRFAP1L2, MRM2, MRM3, MRNIP, MRNIP-DT, MRO, MROH1,
MROH8, MRPL1, MRPL12, MRPL15, MRPL17, MRPL19, MRPL20, MRPL21, MRPL3, MRPL30, MRPL32, MRPL33, MRPL35, MRPL36, MRPL38, MRPL39, MRPL4, MRPL40, MRPL42, MRPL44, MRPL45, MRPL47, MRPL50, MRPL51, MRPL53,
MRPL54, MRPL55, MRPL9, MRPS12, MRPS16, MRPS17, MRPS18B, MRPS21, MRPS22, MRPS23, MRPS25, MRPS26, MRPS27, MRPS30, MRPS30-DT, MRPS31, MRPS31P5, MRPS34, MRPS35, MRPS5, MRPS7, MRRF, MRS2, MRTFB, MRTO4,
MSANTD2, MSANTD2-AS1, MSANTD4, MSL2, MSRB1, MST1, MST1R, MSTO1, MT-CO1, MT-TP, MT-TQ, MT-TW, MT1F, MT1X, MT2A, MTAP, MTCH1, MTCH2P3, MTCO3P12, MTDHP5, MTERF3, MTF1, MTF2, MTFMT, MTFR1L,
MTG1, MTG2, MTHFD1, MTHFD2, MTHFD2L, MTHFSD, MTIF2, MTIF3, MTLN, MTMR14, MTMR2, MTMR3, MTNAP1, MTND1P22, MTO1, MTPAP, MTPN, MTRF1, MTRF1L, MTRFR, MTTP, MTURN, MTX1, MTX2, MTX3,
MUL1, MUS81, MUTYH, MVB12A, MVK, MXD3, MXI1, MYBBP1A, MYC, MYCBP, MYCL, MYD88, MYDGF, MYEOV, MYG1, MYH10, MYL11, MYL12-AS1, MYL12B, MYL5, MYL6B, MYLIP, MYNN, MYO10, MYO18A,
MYO19, MYO1B, MYO9B, MYOM2, MYORG, MYPOP, MYSM1, MZF1, MZT1, MZT2A, MZT2B, NAA16, NAA20, NAA25, NAA38, NAA40, NAA60, NAB1, NAB2, NABP2, NADK, NAE1, NAGK, NAIF1, NAMPT,
NAMPT-AS1, NANP, NANS, NAP1L4, NAPA, NAPB, NAPRT, NARF, NARF-AS2, NARS1, NAT10, NAV1, NBEAL1, NBPF3, NBR1, NCAPD2, NCAPD3, NCAPG, NCAPH, NCAPH2, NCBP3, NCDN, NCKAP5L, NCOR1, NCOR2,
NCSTN, NDE1, NDEL1, NDFIP2, NDFIP2-AS1, NDRG2, NDUFA11, NDUFA12, NDUFA2, NDUFA3, NDUFA6, NDUFA6-DT, NDUFA7, NDUFAB1, NDUFAF1, NDUFAF2, NDUFAF4, NDUFAF5, NDUFAF7, NDUFAF8, NDUFB1, NDUFB10, NDUFB2, NDUFB3, NDUFB6,
NDUFB9, NDUFS1, NDUFS2, NDUFS3, NDUFS6, NDUFS7, NDUFS8, NDUFV1, NDUFV1-DT, NDUFV2, NDUFV3, NEAT1, NEBL, NECAB3, NECAP2, NECTIN1, NECTIN3, NEDD1, NEDD4L, NEDD8, NEDD8-MDP1, NEDD9, NEIL1, NEK1, NEK10,
NEK11, NEK6, NEK8, NEK9, NELFCD, NELFE, NEMF, NEMP1, NEPRO-AS1, NET1, NEU1, NEURL2, NEURL4, NFE2L1, NFE2L2, NFIA, NFIB, NFIC, NFKB2, NFKBIB, NFKBID, NFKBIZ, NFS1, NFU1, NFX1,
NFYC, NGDN, NHEJ1, NHERF1, NHLRC3, NHP2, NIBAN3, NICOL1, NIFK-AS1, NIP7, NIPA1, NIPAL1, NIPAL2, NIT1, NKAPD1, NKX2-1, NKX3-2, NLE1, NLGN1, NLK, NLRC5, NLRX1, NMB, NME6, NME7,
NMRAL1, NMRK1, NMT1, NMT2, NNT, NOA1, NOC3L, NOC4L, NOCT, NOD1, NOL10, NOL11, NOL3, NOL9, NONO, NOP10, NOP16, NOP2, NOP53, NOP56, NOP9, NOSIP, NOTCH1, NPAT, NPC1,
NPDC1, NPHP4, NPM3, NPRL3, NPY1R, NR1H3, NR2C1, NR2F1, NR2F1-AS1, NR2F2, NR2F6, NR3C2, NR4A2, NR4A3, NR6A1, NRAS, NRAV, NRBF2, NRBP1, NRDC, NRF1, NRGN, NRIP1, NRL, NRXN3,
NSA2, NSD1, NSD2, NSMCE1, NSMCE1-DT, NSMCE3, NSUN2, NSUN3, NSUN4, NSUN6, NT5C3A, NT5E, NTMT1, NTNG1, NTPCR, NUB1, NUBP1, NUBP2, NUBPL, NUCB2, NUCKS1, NUDC, NUDCD1, NUDCD3, NUDT1,
NUDT16, NUDT16-DT, NUDT17, NUDT2, NUDT22, NUDT4, NUDT6, NUDT7, NUDT9, NUMA1, NUP153, NUP155, NUP205, NUP37, NUP50, NUP50-DT, NUP62, NUP85, NUP88, NUP98, NUS1, NUTF2, NUTM1, NVL, NWD1,
NXN, NXPE3, NXT1, NXT2, OAS1, OAT, OAZ1, OAZ2, OAZ3, OBSCN-AS1, OCEL1, OCIAD1, OCLN, ODAD3, ODAD4, ODF2L, OFD1, OGDH, OGG1, OLA1, OOSP2, OR2H4P, OR4A49P, OR4F15, OR4F6,
OR5AR1, OR5M2P, ORAI1, ORC1, ORC2, ORC3, ORC5, ORC6, ORMDL2, OS9, OSBP, OSBP2, OSBPL10, OSBPL1A, OSBPL3, OSBPL6, OSBPL7, OSBPL8, OSBPL9, OSCAR, OSCP1, OSGEP, OSGEPL1, OSGEPL1-AS1, OSGIN2,
OSTF1, OTUD5, OVCA2, OXA1L, OXA1L-DT, OXCT1, OXLD1, OXNAD1, OXSR1, P2RY2, P3H1, P3H2, P3H2-AS1, P4HA1, PABPC1, PABPC1L, PACRG, PAEP, PAFAH2, PAIP1, PAK1, PALB2, PALD1, PALLD, PALS1,
PALS2, PAM, PANK1, PANK2, PANK3, PANX1, PAPOLA, PAPSS1, PAQR5, PARAIL, PARG, PARK7, PARL, PARN, PARP16, PARP2, PARP6, PARPBP, PARS2, PARVB, PASK, PATL1, PATL1-DT, PATL2, PAWR,
PAX8-AS1, PAX9, PAXBP1, PAXIP1, PBK, PCAT7, PCBP2, PCBP4, PCCA, PCCB, PCDH1, PCDHA11, PCDHGB1, PCGF1, PCGF3, PCID2, PCIF1, PCLAF, PCLO, PCMTD1, PCNP, PCNX4, PCNX4-DT, PCSK5, PCYOX1,
PCYT1A, PDAP1, PDCD11, PDCD2, PDCD2L, PDCD6, PDCD6IP, PDCL3, PDE11A, PDE2A, PDE4A, PDE4C, PDE4D, PDF, PDGFA, PDGFB, PDHB, PDHX, PDIA3, PDIA5, PDK1, PDK2, PDLIM7, PDP1, PDP2,
PDPR2P, PDSS1, PDSS2, PDXDC1, PDZD11, PDZD2, PEAK1, PELP1, PELP1-DT, PEMT, PEPD, PER1, PERP, PET117, PEX11A, PEX11B, PEX12, PEX19, PEX5, PEX6, PFDN2, PFDN4, PFDN5, PFKFB2, PFKFB3,
PFKFB3-AS1, PFKM, PFKP, PFN4, PGAM1P11, PGAM1P5, PGAM5, PGAP1, PGAP2, PGAP3, PGAP4, PGAP6, PGBD2, PGBD4, PGCKA1, PGM2, PGM2L1, PGP, PGPEP1, PGRMC1, PHACTR3, PHAX, PHB1, PHC3, PHETA1
